# organic hydroxy compound catabolic process

Organism: Homo sapiens
Source: Harmonizome dataset GO Biological Process Annotations 2015
Set type: biological process

The chemical reactions and pathways resulting in the breakdown of organic hydroxy compound. (Gene Ontology, GO_1901616)

Genes (63):
- ACADL (acyl-CoA dehydrogenase long chain)
- ADH4 (alcohol dehydrogenase 4 (class II), pi polypeptide)
- ADH5 (alcohol dehydrogenase 5 (class III), chi polypeptide)
- ADH7 (alcohol dehydrogenase 7 (class IV), mu or sigma polypeptide)
- AKR1B10 (aldo-keto reductase family 1 member B10)
- AKR1C3 (aldo-keto reductase family 1 member C3)
- AKR1D1 (aldo-keto reductase family 1 member D1)
- ALDH1B1 (aldehyde dehydrogenase 1 family member B1)
- ALDH2 (aldehyde dehydrogenase 2 family member)
- ALDH3B1 (aldehyde dehydrogenase 3 family member B1)
- ALDH3B2 (aldehyde dehydrogenase 3 family member B2)
- APOE (apolipoprotein E)
- COMT (catechol-O-methyltransferase)
- CYP24A1 (cytochrome P450 family 24 subfamily A member 1)
- CYP27B1 (cytochrome P450 family 27 subfamily B member 1)
- CYP39A1 (cytochrome P450 family 39 subfamily A member 1)
- CYP46A1 (cytochrome P450 family 46 subfamily A member 1)
- CYP4A11 (cytochrome P450 family 4 subfamily A member 11)
- CYP4F12 (cytochrome P450 family 4 subfamily F member 12)
- CYP4F2 (cytochrome P450 family 4 subfamily F member 2)
- CYP4F3 (cytochrome P450 family 4 subfamily F member 3)
- CYP7A1 (cytochrome P450 family 7 subfamily A member 1)
- DBH (dopamine beta-hydroxylase)
- DIO3 (iodothyronine deiodinase 3)
- ENPP2 (ectonucleotide pyrophosphatase/phosphodiesterase 2)
- ENPP7 (ectonucleotide pyrophosphatase/phosphodiesterase 7)
- FGF23 (fibroblast growth factor 23)
- GK (glycerol kinase)
- GK2 (glycerol kinase 2)
- GK5 (glycerol kinase 5)
- GPD2 (glycerol-3-phosphate dehydrogenase 2)
- HAO1 (hydroxyacid oxidase 1)
- IMPA1 (inositol monophosphatase 1)
- IMPA2 (inositol monophosphatase 2)
- INPP5E (inositol polyphosphate-5-phosphatase E)
- INPP5K (inositol polyphosphate-5-phosphatase K)
- LIPC (lipase C, hepatic type)
- LRTOMT (leucine rich transmembrane and O-methyltransferase domain containing)
- MAOA (monoamine oxidase A)
- MAOB (monoamine oxidase B)
- MIOX (myo-inositol oxygenase)
- MT3 (metallothionein 3)
- MTMR2 (myotubularin related protein 2)
- MTMR7 (myotubularin related protein 7)
- NUDT3 (nudix hydrolase 3)
- PDXP (pyridoxal phosphatase)
- PNPLA8 (patatin like domain 8, phospholipase A2)
- PTEN (phosphatase and tensin homolog)
- PTPMT1 (protein tyrosine phosphatase mitochondrial 1)
- SCARB1 (scavenger receptor class B member 1)
- SCARF1 (scavenger receptor class F member 1)
- SLC6A3 (solute carrier family 6 member 3)
- SMPD1 (sphingomyelin phosphodiesterase 1)
- SMPD3 (sphingomyelin phosphodiesterase 3)
- SMPD4 (sphingomyelin phosphodiesterase 4)
- SMPDL3A (sphingomyelin phosphodiesterase acid like 3A)
- SMPDL3B (sphingomyelin phosphodiesterase acid like 3B)
- SNX17 (sorting nexin 17)
- SORD (sorbitol dehydrogenase)
- SRD5A3 (steroid 5 alpha-reductase 3)
- SULT2A1 (sulfotransferase family 2A member 1)
- SYNJ1 (synaptojanin 1)
- TRERF1 (transcriptional regulating factor 1)

Link: http://amigo.geneontology.org/amigo/term/GO:1901616
